# ethylene biosynthesis

Organism: Saccharomyces cerevisiae
Source: YeastCyc, ConsensusPathDB

Genes (8):
FRE2, FRE7, SOD1, SOD2, FRE1, FRE5, FRE4, FRE3
